PREB (prolactin regulatory element binding)
Homo sapiens, RegNetwork

Targets (6):
- SMAD1 (SMAD family member 1)
- SAR1A (secretion associated Ras related GTPase 1A)
- CCL2 (C-C motif chemokine ligand 2)
- PRL (prolactin)
- TGFBR1 (transforming growth factor beta receptor 1)
- SAR1B (secretion associated Ras related GTPase 1B)
